Pathway: SUMOylation of ubiquitinylation proteins
Species: Rattus norvegicus
Database: Reactome, Enrichment Map gene sets
Identifier: R-RNO-3232142.1
Note: members projected from human orthologs

Genes (37):
Aaas Mdm2 Ndc1 Nup107 Nup133 Nup153 Nup155 Nup160 Nup188 Nup205 Nup210 Nup214 Nup35 Nup37 Nup42 Nup43 Nup50 Nup54 Nup58 Nup62 Nup85 Nup88 Nup93 Nup98 Pias1
Pias2 Pias4 Pml Pom121 Rae1 Ranbp2 Sec13 Sumo1 Tpr Trim27 Ube2i Vhl
